# kinesin binding

Organism: Homo sapiens
Source: Harmonizome dataset GO Molecular Function Annotations 2025
Set type: molecular function
Association: gene-molecular function associations from curated gene annotations
Measurement: association by literature curation

Interacting selectively and non-covalently and stoichiometrically with kinesin, a member of a superfamily of microtubule-based motor proteins that perform force-generating tasks such as organelle transport and chromosome segregation. (Gene Ontology, GO_0019894)

Genes (32):
MAPK8IP3 MAP7D2 NEK6 AP1G1 KIF18B IFT88 NEFH POTEF CROCC KIF1B MAPK8IP2 SPTBN5 CLSTN1 ATCAY KLC1 AP1AR PLEKHM2 RAB29 SPAG9 TOR1A KLC4 KLC3 TOR1B KIFBP CIMAP3
PRC1 SNCA TTBK2 ARHGEF10 KIFAP3 SACK1D MAPK8IP1

Link: http://amigo.geneontology.org/amigo/term/GO:0019894
